# cellular oxidant detoxification

Organism: Xenopus tropicalis
Source: Gene Ontology annotations
Aspect: biological process
Evidence codes: IEA electronic annotation; ISS sequence or structural similarity

Any process carried out at the cellular level that reduces or removes the toxicity superoxide radicals or hydrogen peroxide.

Genes annotated directly (2):
- selenot (selenoprotein T): acts upstream of or within, ISS
- prdx6 (peroxiredoxin 6): acts upstream of or within, IEA

Further genes annotated to more specific terms (5):
sod1, sod3, ccs, prdx1, prdx2

Identifier: GO:0098869
Parent terms: is a cellular detoxification
Child terms with annotated genes: removal of superoxide radicals (5)
